Organism: Danio rerio
Source: Gene Ontology annotations
Aspect: biological process
Evidence codes: IBA biological aspect of ancestor

Genes annotated directly (1):
- arhgef16 (Rho guanine nucleotide exchange factor 16): involved in, IBA

GO term: regulation of Cdc42 protein signal transduction
Any process that modulates the frequency, rate or extent of Cdc42 protein signal transduction.
Identifier: GO:0032489
Parent terms: is a regulation of Rho protein signal transduction
Regulates: regulates Cdc42 protein signal transduction
